Diffuse midline glioma, H3 K27-altered
Homo sapiens, Orphanet rare diseases and associated genes

Identifier: ORPHA:723358

Associated genes (4):
- H3-3A (H3.3 histone A): disease-causing somatic mutation(s), PMID:38102230 PMID:36534421 PMID:39376094
- H3C14 (H3 clustered histone 14): disease-causing somatic mutation(s), PMID:41492091
- H3C2 (H3 clustered histone 2): disease-causing somatic mutation(s), PMID:35606633
- H3C3 (H3 clustered histone 3): disease-causing somatic mutation(s), PMID:41492091
